alpha-hexachlorocyclohexane
Homo sapiens, Harmonizome dataset CTD Gene-Chemical Interactions

A hexachlorocyclohexane that has formula C6H6Cl6. (Chemical Entities of Biological Interest Ontology, CHEBI_39096)

Link: http://ctdbase.org/detail.go?type=chem&acc=C040534
Set type: chemical
Association: gene-chemical associations by manual literature curation
Measurement: association by literature curation

Genes (20):
EGF, VIP, GABRG2, GSR, GABRA1, HGF, PCNA, ESR1, FGF1, CASP3, STAR, NR1I2, CYP1A1, GSTP1, GABRB3, AR, CYP2E1, ESR2, CAT, EPHX1
